Organism: Homo sapiens
Source: ChEA3 tissue library, endocrine glands
Content: genes co-expressed with the factor in samples of this tissue

Co-expressed genes (300):
DYRK1A, MED13L, SMG1P4, ATG2B, KDM3A, KDM7A, RELL1, STARD9, ZNF460, H1-2, OMG, AC092881.1, ZNF805, MED23, NBPF19, RNF169, HERC1, LCLAT1, RICTOR, SMG1P1, TBC1D8, GOLGA4, FBXO30, DIS3, DENND4C,
LIFR, NOTCH2NLA, CBLB, SMG1, KLF9, PDLIM3, FRYL, SMG1P3, KDM6A, HECA, DDI2, SMCHD1, USP24, KANSL1, BMP2K, BACH1, FAT4, TMEM14EP, MON2, CFAP69, RIC1, SP4, ARHGAP10, PELI2, RALGAPA1,
RP11-182I10.2, NIPBL, FHIP1A, USP53, ATXN1, CHD2, RAPGEF2, RNF19A, TRIM33, PEAK1, BIRC6, SCAF8, PRKCH, SNRPGP18, UBE3A, HIVEP2, B4GALNT2, DDHD1, JMJD1C, RGPD5, AP000925.2, KDM4C, HIPK3, TLL1, CDK13,
MYO9A, FBXO42, CEP95, ARIH1, H1-4, TASP1, KLHL24, MAML2, FBXL3, SPAG9, ZNF264, FGFR1, TFPI, HIPK1, TIMM9P2, SORBS1, PNRC1, TET2, RP11-312B8.2, DMXL1, ARID1B, LNPEP, RIF1, FCHO2, NBPF10,
ZNF106, HECTD1, NF1, NR3C1, BRWD1, FER, TULP4, PPARGC1A, TYRO3P, YOD1, MEF2A, HMCN1, HECTD4, NFIB, KMT2E, NOTCH2, CCDC71L, GPATCH2L, MBNL1, RP11-631M6.3, PPP6R3, AC073850.6, FBN1, KMT2C, LEPR,
RBM15, RP3-509L4.3, MDN1, COL5A2, KLHL11, CEP350, EXOC8, KRIT1, NUP98, SETBP1, RMND5A, TRIM23, KRT18P57, ALMS1, ACSL1, CAPN7, REST, TRPS1, MAP3K4, EP300, H4C6, ZNF644, HMGB3P14, CEP192, ZBTB16,
UHRF2, USP9X, STK17B, FOXJ3, LPAR1, AC073052.1, TFCP2L1, ELOA2, DOCK11, ARHGAP5, IL6ST, RP11-430C7.2, LAMA2, GID8, AC003989.4, SVEP1, H2AC6, SON, ZNF772, BCL2L11, USP34, BRWD3, SNRPGP4, ATP11B, SFT2D2,
ZNF808, BNC2, BRD10, FBXO32, ZNF782, UBR3, ABCC9, BMPR1AP1, ZSWIM6, LRIG1, ZBED6, ABHD5, H4C13, ELL2, CDK14, FMR1, EBF1, PIK3C2A, AC005086.3, OBSCN, STAG2, SNX13, RP11-123C21.3, AC008072.1, TCP11L2,
FNDC3B, ENPP7P12, GJA1P1, CFTR, YBX1P3, ABCA6, SH3RF1, RP11-665C16.1, ESYT2, RAPH1, SDE2, CNOT1, RABGAP1, USP37, PHB1P12, FBXO34, RGPD8, PHF8, PAQR3, RP11-17E4.1, TPRXL, NFAT5, GREB1L, CDHR5, DPYD,
HBP1, PWWP2A, ADAM17, SMAD2, PRRX1, TRAPPC6B, PCM1, OGT, SLMAP, UBN2, APOL4, AKAP12, ZBTB20, RP11-632K20.7, INO80D, RC3H1, SLC19A2, RP11-474L11.5, APOLD1, SUMO2P8, USP15, ANKHD1, UGGT2, VPS13D, SOS2,
PPP1R12A, ZBTB10, TNRC6B, RP3-425C14.6, KMT2A, MAP3K2, SETX, LPIN2, ZNF263, RBM33, TMPPE, MARK2P8, SMG1P5, ZNF407, GPR137C, EFCAB6, RREB1, REV3L, PICALM, EMSY, AP002962.1, SNTB2, ZNF507, ELF2, RBMS3,
PIK3R4, H2AC21, LCOR, CTD-2339M3.1, H2AC20, LONRF3, ZFYVE9, PPP1R15B, WDFY3, TRRAP, UBE2CP1, PHIP, RPAP2, ABCA10, RP11-95P9.1, TRAPPC3L, TRAPPC10, KLC1, RP11-293A21.2, ZNF586, ERBIN, TNRC18P1, FBXO15, SASH1, ZNF236

Transcription factor: FOXO3 (forkhead box O3)
